phosphatidate cytidylyltransferase activity
Bos taurus, Gene Ontology annotations

Catalysis of the reaction: CTP + phosphatidate = diphosphate + CDP-diacylglycerol.

Identifier: GO:0004605
Synonyms: CDP-diacylglycerol synthase activity; CDP-diglyceride diphosphorylase activity; CDP-diglyceride pyrophosphorylase activity; CDP-diglyceride synthase activity
Parent terms: is a cytidylyltransferase activity
Aspect: molecular function
Evidence codes: IBA biological aspect of ancestor; IEA electronic annotation; ISS sequence or structural similarity

Genes annotated directly (3):
- CDS1 (CDP-diacylglycerol synthase 1): enables, IEA
- CDS2 (CDP-diacylglycerol synthase 2): enables, IEA; ISS; IBA
- TAMM41 (TAM41 mitochondrial translocator assembly and maintenance homolog): enables, IEA; IBA; ISS
